Organism: Homo sapiens
Source: xCell

Signature 1 from BLUEPRINT (10):
- GZMH (granzyme H)
- DHX8 (DEAH-box helicase 8)
- COLQ (collagen like tail subunit of asymmetric acetylcholinesterase)
- PYHIN1 (pyrin and HIN domain family member 1)
- CXCR6 (C-X-C motif chemokine receptor 6)
- GZMK (granzyme K)
- RGS9 (regulator of G protein signaling 9)
- PVRIG (PVR related immunoglobulin domain containing)
- ZAP70 (zeta chain of T cell receptor associated protein kinase 70)
- LAG3 (lymphocyte activating 3)

Signature 2 from BLUEPRINT (144):
PSME1, EMD, CCL4, IL10RA, NKG7, GOLGA1, WSB2, ARHGEF1, SPSB3, SEC24C, JMJD6, CROCC, MAML1, AMBRA1, UBN1, DHX8, PTPN4, KLRG1, PVRIG, B4GALT3, CCR5, PPP2R5C, GZMM, PTGDR, AHNAK,
MARK3, NDUFB1, GNLY, BTN2A1, IL18RAP, CHST12, CX3CR1, CD160, CD7, MUS81, PREB, CCDC85C, NOL6, WASHC5, RNF167, HMOX2, CD2, FYCO1, PUF60, LAG3, TNIP2, DIAPH1, TUFM, STX4, MRPS22,
RIC8A, SF3A1, RHOG, MT2A, COPB1, TRNAU1AP, SLAMF1, HAUS3, DHX16, RIPK1, CD3D, HMGXB3, CRTAM, IFNG, MKNK1, CD8B, DAXX, WWP2, ARPC5L, CXCR6, SLC35B1, EXOC2, PSMC5, SNTB2, ABCF1,
ITGAL, MRPL22, ACADVL, CYTH4, BIN3, GPR65, KLRD1, ABCF3, GZMK, STX18, RGS9, ZMYM1, SRRT, PTPRA, ZNF394, DNAJB1, ABT1, DEFB126, PCNT, DYNC1H1, CD3G, NDUFB2, PABPC3, GZMH, LZTR1,
PZP, TIMM22, CIAO1, ERAL1, UBE2Q1, CTSW, GYG1, KLRB1, CAPZB, PYHIN1, GPR171, SF3B2, TAF10, DYNLT1, NRBP1, SSR2, MAP7D1, RWDD1, WAS, RHOT2, RIOX1, GZMA, NDUFS6, GTF3C1, SLC25A20,
ZAP70, NCR3, SEC16A, DMWD, RPN2, SNRNP200, PHKG2, N4BP1, MYO1F, RGS1, COLQ, CD8A, IMP3, TMEM184B, COL5A3, TRAPPC4, RNF113A, IDH3B, LAIR2

Signature 3 from BLUEPRINT (64):
- AHNAK (AHNAK nucleoprotein)
- BIN2 (bridging integrator 2)
- CALM1 (calmodulin 1)
- CCL4 (C-C motif chemokine ligand 4)
- CD160 (CD160 molecule)
- CD2 (CD2 molecule)
- CD300A (CD300a molecule)
- CD3D (CD3 delta subunit of T-cell receptor complex)
- CD3G (CD3 gamma subunit of T-cell receptor complex)
- CD8A (CD8 subunit alpha)
- CD8B (CD8 subunit beta)
- COL5A3 (collagen type V alpha 3 chain)
- COLQ (collagen like tail subunit of asymmetric acetylcholinesterase)
- CROCC (ciliary rootlet coiled-coil, rootletin)
- CRTAM (cytotoxic and regulatory T cell molecule)
- CTDSP1 (CTD small phosphatase 1)
- CTSW (cathepsin W)
- CXCR6 (C-X-C motif chemokine receptor 6)
- DMWD (DM1 locus, WD repeat containing)
- FYCO1 (FYVE and coiled-coil domain autophagy adaptor 1)
- GNLY (granulysin)
- GPR171 (G protein-coupled receptor 171)
- GPR65 (G protein-coupled receptor 65)
- GYG1 (glycogenin 1)
- GZMA (granzyme A)
- GZMB (granzyme B)
- GZMH (granzyme H)
- GZMK (granzyme K)
- GZMM (granzyme M)
- IFNG (interferon gamma)
- IL18RAP (interleukin 18 receptor accessory protein)
- IL2RB (interleukin 2 receptor subunit beta)
- ITGAL (integrin subunit alpha L)
- KLRB1 (killer cell lectin like receptor B1)
- KLRD1 (killer cell lectin like receptor D1)
- KLRG1 (killer cell lectin like receptor G1)
- LAG3 (lymphocyte activating 3)
- MAP7D1 (MAP7 domain containing 1)
- MAPK13 (mitogen-activated protein kinase 13)
- MT2A (metallothionein 2A)
- MYO1F (myosin IF)
- NKG7 (natural killer cell granule protein 7)
- NPRL2 (NPR2 like, GATOR1 complex subunit)
- PPP1CA (protein phosphatase 1 catalytic subunit alpha)
- PRF1 (perforin 1)
- PTGDR (prostaglandin D2 receptor)
- PTPN4 (protein tyrosine phosphatase non-receptor type 4)
- PTPRA (protein tyrosine phosphatase receptor type A)
- PVRIG (PVR related immunoglobulin domain containing)
- PYHIN1 (pyrin and HIN domain family member 1)
- PZP (PZP alpha-2-macroglobulin like)
- RGS9 (regulator of G protein signaling 9)
- RIC8A (RIC8 guanine nucleotide exchange factor A)
- SASH3 (SAM and SH3 domain containing 3)
- SH2D1A (SH2 domain containing 1A)
- SLAMF1 (signaling lymphocytic activation molecule family member 1)
- SLC25A20 (solute carrier family 25 member 20)
- SNTB2 (syntrophin beta 2)
- STX4 (syntaxin 4)
- TBX21 (T-box transcription factor 21)
- UBE2Q1 (ubiquitin conjugating enzyme E2 Q1)
- YJU2B (YJU2 splicing factor homolog B)
- ZMYM1 (zinc finger MYM-type containing 1)
- ZNF394 (zinc finger protein 394)

Signature 1 from HPCA (168):
AAK1, ABCD2, ACTR1B, ADAT1, AHNAK, ALKBH4, ANAPC2, ARFRP1, ARHGEF1, ARHGEF5, ASTE1, ATR, BMPR1A, C1orf35, C2orf42, C8G, CACNB1, CAPN10, CAPN2, CASP8, CCR5, CD160, CD2, CD3D, CD3G,
CD8A, CD8B, CD96, CDK10, CDKN2AIP, CEP250, CFAP410, CHD8, CNNM2, COL5A3, COLQ, CORO7, CREBZF, CROCC, CSNK1G2, CSTF2T, CTR9, CX3CR1, CXCR3, CXCR6, DDX18, DLEC1, DNAJC24, DPP8, DUSP8,
E4F1, ELP1, ELP3, FASLG, FBXO3, FBXW4, FLT4, FYCO1, GCC1, GIMAP4, GIMAP6, GIPR, GOLGA4, GPKOW, GPR171, GPR52, GPR65, GPR68, GRAP2, GSDMD, GTF3C1, GZMA, GZMB, GZMH, GZMK,
GZMM, HLA-A, HLCS, HMGN4, IFNG, IKZF3, IMP3, INPP5E, INTS15, KIF22, KLHDC4, KLHL11, KLRD1, KLRG1, KRI1, LAG3, LIPT1, LTB4R2, LTK, LZTR1, MAN2C1, MAP3K10, MDN1, MEN1, MRFAP1L1,
MSH3, MTO1, MUS81, NKG7, NMUR1, OSBPL7, OTOF, PAPOLG, PDCD1, PLCG1, PLXDC1, PMS1, PNMA3, POLG, PPP2R5C, PRDM8, PRF1, PRKG2, PRMT7, PSTPIP1, PTGDR, PTPN4, PTPRC, PTPRCAP, PURA,
PVRIG, PWWP2A, PYHIN1, RBL2, RFX1, RGS9, RIPK1, RNF25, RPUSD2, S100B, SART3, SCAP, SH2D1A, SIT1, SLC1A7, SLC25A12, SLC38A1, SPSB3, SRCAP, STUB1, TBCC, TBX21, TCOF1, TRMT2A, TULP4,
URB2, URGCP, USP1, USP34, USP47, VPS4A, WDR82, XCL1, ZAP70, ZBTB1, ZBTB39, ZNF142, ZNF276, ZNF335, ZNF428, ZNF549, ZNF639, ZNF79

Signature 2 from HPCA (162):
HIVEP3, CASP8, TRMT2A, CD160, KLHL11, SLC38A1, SIT1, DUSP8, PURA, HLCS, E4F1, MAP3K10, ADAT1, GNLY, GCC1, KLHDC4, PRF1, CACNB1, GPR52, SLC1A7, PYHIN1, EXOC2, URB2, ZNF696, UBTF,
GIMAP4, POLG, ANAPC2, CXCR6, ZAP70, C8G, WDR82, ZNF428, CDC14A, ZNF639, CDKN2AIP, PDCD1, ITGAL, COL5A3, MAN2C1, TRMU, NKG7, ZNF335, SPSB3, GPR171, SLAMF1, CD2, FLT4, LAG3, SACM1L,
RBL2, CAPN10, CAPN2, DNAJC24, ZNF276, FYCO1, VPS4A, LZTR1, PANK4, MUS81, NCR3, ASTE1, GZMK, COLQ, GPR65, ELP1, GZMA, ARFRP1, HMGN4, OSBPL7, TBCC, PLXDC1, DIDO1, BLTP1, FBXW4,
RPUSD2, CD3G, CXCR3, GZMM, CCR5, LTK, CD3E, ANGEL2, PRDM8, GPR68, RIPK1, CX3CR1, TCOF1, NCR1, CORO7, PTPRC, OTOF, CREBZF, GOLGA4, CD96, TTC22, TULP4, DLEC1, KLRB1, PVRIG,
KRI1, FBXO31, RGS9, ZBTB39, IL18RAP, AAK1, HLA-A, PTGDR, STK25, PLCG1, NMUR1, CD8B, GZMB, RHOT2, GSDMD, RNF126, BMPR1A, ERN1, IRF3, IL12RB1, KLRD1, SH2D1A, FASLG, PNMA3, ZNF142,
CSTF2T, SGSM2, ABCD2, PPP2R5C, PTPRCAP, PTPN4, MEN1, MDN1, CEP250, ARHGEF5, LTB4R2, CD3D, CFAP410, GZMH, GTF3C1, GRAP2, PSTPIP1, SBF1, XCL1, STUB1, KLRG1, CROCC, ELK4, MRFAP1L1, IKZF3,
ATR, CTR9, TRAF3IP3, RFX1, GIPR, OTUD7B, TBX21, IFNG, CD8A, ACTR1B, ARHGEF1, CTBP1

Signature 3 from HPCA (41):
ADAT1 RPUSD2 ZNF428 CD8A CEP250 ABCD2 MSH3 COL5A3 FYCO1 SLC25A12 HMGN4 PVRIG CDK10 LTK PDCD1 TCOF1 KLRG1 SH2D1A CACNB1 MRFAP1L1 TBCC IKZF3 FBXW4 IFNG GPR171
LAG3 BMPR1A GIMAP4 CASP8 ARHGEF5 XCL1 PURA DUSP8 ASTE1 CXCR6 C8G GIMAP6 GCC1 PPP2R5C GZMH S100B

Signature 1 from NOVERSHTERN (25):
C8G, CACNB1, CD8A, CD8B, COL5A3, CX3CR1, CXCR6, FASLG, GZMB, GZMH, GZMK, IFNG, KLRG1, LAG3, LTK, NMUR1, PDCD1, PRF1, PTGDR, PYHIN1, RBL2, SH2D1A, SLC1A7, TBX21, ZAP70

Signature 2 from NOVERSHTERN (20):
- GZMB (granzyme B)
- CD8A (CD8 subunit alpha)
- PDCD1 (programmed cell death 1)
- ZAP70 (zeta chain of T cell receptor associated protein kinase 70)
- IFNG (interferon gamma)
- PRF1 (perforin 1)
- CX3CR1 (C-X3-C motif chemokine receptor 1)
- PTGDR (prostaglandin D2 receptor)
- NMUR1 (neuromedin U receptor 1)
- GZMK (granzyme K)
- COL5A3 (collagen type V alpha 3 chain)
- C8G (complement C8 gamma chain)
- TBX21 (T-box transcription factor 21)
- CXCR6 (C-X-C motif chemokine receptor 6)
- KLRG1 (killer cell lectin like receptor G1)
- CD8B (CD8 subunit beta)
- GZMH (granzyme H)
- FASLG (Fas ligand)
- PYHIN1 (pyrin and HIN domain family member 1)
- SLC1A7 (solute carrier family 1 member 7)

Signature 3 from NOVERSHTERN (22):
- CX3CR1 (C-X3-C motif chemokine receptor 1)
- TBX21 (T-box transcription factor 21)
- IFNG (interferon gamma)
- CACNB1 (calcium voltage-gated channel auxiliary subunit beta 1)
- GZMK (granzyme K)
- ZAP70 (zeta chain of T cell receptor associated protein kinase 70)
- PRF1 (perforin 1)
- CD8B (CD8 subunit beta)
- SH2D1A (SH2 domain containing 1A)
- GZMH (granzyme H)
- FASLG (Fas ligand)
- GZMB (granzyme B)
- PDCD1 (programmed cell death 1)
- C8G (complement C8 gamma chain)
- CD8A (CD8 subunit alpha)
- SLC1A7 (solute carrier family 1 member 7)
- COL5A3 (collagen type V alpha 3 chain)
- KLRG1 (killer cell lectin like receptor G1)
- PYHIN1 (pyrin and HIN domain family member 1)
- NMUR1 (neuromedin U receptor 1)
- CXCR6 (C-X-C motif chemokine receptor 6)
- PTGDR (prostaglandin D2 receptor)

Cell type: CD8+ Tem
